Organism: Homo sapiens
Source: Harmonizome dataset CORUM Protein Complexes
Set type: protein complex
Association: protein-protein complex associations from curated complexes
Measurement: association by literature curation

Genes (8):
HSP90AA1, HSP90AB1, TAB3, FKBP5, TAB2, MAP3K7, TAB1, CDC37

Gene set: TNF-alpha/NF-kappa B signaling complex 7
Link: http://mips.helmholtz-muenchen.de/genre/proj/corum/complexdetails.html?id=5268
